# alpha'/beta' anterior-posterior Kenyon cell

Organism: Drosophila melanogaster
Source: Alliance of Genome Resources curated wild-type expression

A subgroup of the adult mushroom body alpha'/beta' neurons that has dendrites in the main calyx and project axons to the anterior and posterior layers of the alpha'/beta' lobes (Tanaka et al., 2008; Aso et al., 2014). There are around 210 of these neurons in each hemisphere (Aso et al., 2014; Li et al., 2020).

Genes expressed here (2):
- ChAT (Choline acetyltransferase): (adult stage, in situ reporter)
- ey (eyeless): (adult stage, in situ reporter) PMID:18395827; (adult stage, in situ reporter)

Identifier: FBbt:00100250
Synonyms: alpha'/beta' anterior neuron; alpha'/beta' anterior-posterior KC; alpha'/beta' ap KC; alpha'/beta' ap Kenyon cell; alpha'/beta' posterior Kenyon cell; alpha'/beta' posterior neuron
Parent terms: is a adult alpha'/beta' Kenyon cell
